GO term: Atg8 activating enzyme activity
Species: Rattus norvegicus
Database: Gene Ontology annotations
Description: Catalysis of the activation of the small ubiquitin-related modifier APG8, through the formation of an ATP-dependent high-energy thiolester bond.
Identifier: GO:0019779
Synonyms: APG7
Parent terms: is a ubiquitin-like modifier activating enzyme activity
Aspect: molecular function
Evidence codes: IBA biological aspect of ancestor; ISO sequence orthology

Genes annotated directly (1):
- Atg7 (autophagy related 7): enables, IBA; ISO
